Organism: Homo sapiens
Source: ChEA3 tissue library, adipose
Content: genes co-expressed with the factor in samples of this tissue

Co-expressed genes (300):
CTSW, FCRL6, CD2, CX3CR1, PRF1, NKG7, TRBC2, LCK, SH2D1A, CD3D, KLRK1, GZMH, ITGB7, TRBC1, GZMB, EOMES, CD247, TRGV10, CD5, GNLY, ITGAL, SIRPG, GPR174, IL2RG, THEMIS,
NLRC3, CD8A, TRAT1, TRAC, UBASH3A, GZMA, KLRB1, TRGC1, TRAV13-1, SLAMF6, TRAV8-2, KLRF1, TRAV13-2, TRBV19, CD48, BCL11B, TRBV2, ZAP70, IL2RB, TRAF3IP3, TRBV5-1, IKZF1, TRBV20-1, KLRC4, GZMK,
CD3E, TRBJ1-6, TRBV29-1, TRAV19, PRKCQ, TRBJ1-5, IL7R, TRAV12-2, TRAV4, SH2D1B, CLEC2D, C11orf21, TRAV2, TRAV12-3, TRAV23DV6, TRAV26-1, TRAV8-6, LTB, TRAV9-2, TRAV29DV5, SAMD3, BTLA, TRBV9, TRAV17, TRAV8-3,
TRBV7-2, CD8B, TRBJ1-4, NCR3, NME8, TXK, TRBV18, P2RY10, DENND2D, ERMN, TRBV12-3, GBP5, RP11-277P12.6, PTPRC, DEF6, ICOS, NCR1, KLRC4-KLRK1, LEF1, TRDV1, SKAP1, RASGRP1, GFI1, CTB-133G6.1, TRBJ1-3,
TRBV6-5, RASSF5, CXCR2P1, ARHGAP30, PLAC8, TRAV21, DENND1C, FYB1, SIT1, TRAV12-1, IPCEF1, TRGC2, TRBV6-1, TRBV6-2, TRAV20, IGHV1OR15-1, RP11-294C11.4, GPA33, ITK, SELPLG, BIN2, FCRL3, KLRC2, CD40LG, PATL2,
MS4A1, TRAV8-1, TMC8, TRAV6, SLAMF1, SELL, XCL2, CTLA4, MAL, TRBV30, HMGB3P32, TRBV7-8, SEPTIN6, TRAV1-2, LAX1, TRBV15, RP11-327P2.7, PRKCB, GPSM3, TRAV3, PYHIN1, TRAV38-1, CCR7, TRAV14DV4, TAGAP,
S1PR5, TIGIT, CYTIP, TRAV5, TRAV22, BTN3A1, IGLV3-12, STAP1, TRBV5-4, MYBL1, NUP210, TRAV24, TRAV8-4, GCSAM, SNX20, TRBJ1-2, TRBV11-1, TRAV1-1, TRAV25, TRBJ1-1, PDE7A, CAMK4, CASP1P2, FAM30C, LCP2,
TRAV16, CCR12P, KIF21B, RASAL3, TRAV10, CEACAM21, TRBV6-6, CCR2, TRAV36DV7, TRBV10-3, TRBV14, GIMAP2, EDAR, TRAV26-2, HCLS1, PIM2, SLA2, CD53, PTPN7, TCF7, ANKRD55, GIMAP7, MAP4K1, RIPOR2, TRBV3-1,
GPR15, FCRL1, KIR3DS1, RP3-477M7.5, CD244, CERKL, FAM78A, TRBV5-6, JAKMIP1, SEMA4D, TRBV23-1, CARD11, CLEC1B, SPOCK2, CD6, RASGRP2, RP13-93L13.1, WAS, TRAV27, GPR171, ARRDC5, CD28, TRBV7-9, JAML, ARHGAP25,
TTC24, GIMAP5, HSH2D, TRAV35, MSL3, FTH1P22, RP11-1094M14.8, RGS18, DTHD1, LY75, GVINP1, TRDV2, TCL1A, CD79A, TRAV38-2DV8, ACRBP, P2RY8, CD79B, RP11-75L1.2, CD19, TRBV24-1, TNFRSF17, TRBV4-1, STAT4, SPN,
SLAMF7, NAT8B, LTA, ARHGDIB, EVL, NAPSB, ARHGAP9, RAC2, HLA-DOB, TIPE2, SPATA13, RP11-402J7.2, TRAV30, MGAT4A, HBB, HPCAL4, SLFN14, CD37, CD300LF, CORO1A, EVI2B, TRAF1, ZNF683, TMEM71, IGHJ3P,
CXCR4, CRTAM, CLEC17A, GMFG, WIPF1, IGLV3-13, TRBV4-3, EVI2A, TRBV21-1, PARP8, CCR5, GIMAP4, LY9, RCSD1, GAPT, CASP1, CYLD, CCL5, VAMP1, FCMR, HEATR9, CD7, JAK3, TRBV7-6, CDC42SE2

Transcription factor: TBX21 (T-box transcription factor 21)
